positive regulation of mesenchymal cell proliferation
Macaca mulatta, Gene Ontology annotations

The process of activating or increasing the rate or extent of mesenchymal cell proliferation. Mesenchymal cells are loosely organized embryonic cells.

Identifier: GO:0002053
Synonyms: up regulation of mesenchymal cell proliferation; up-regulation of mesenchymal cell proliferation; upregulation of mesenchymal cell proliferation
Parent terms: is a positive regulation of cell population proliferation; is a regulation of mesenchymal cell proliferation
Regulates: positively regulates mesenchymal cell proliferation
Child terms with annotated genes: positive regulation of mesenchymal cell proliferation involved in ureter development (1)
Aspect: biological process
Evidence codes: IEA electronic annotation; ISS sequence or structural similarity

Genes annotated directly (4):
- CHRD (chordin): involved in, IEA
- SOX9 (SRY-box transcription factor 9): involved in, ISS
- LRP5 (LDL receptor related protein 5): involved in, IEA
- TGFBR2 (transforming growth factor beta receptor 2): involved in, IEA

Further genes annotated to more specific terms (1):
SHH
